Disease: Metastatic Colorectal Carcinoma
Species: Homo sapiens
Database: DisGeNET, all sources
UMLS: C4744564
Class: Neoplastic Process

Score 0.1 to 0.3 (2):
- EGFR (epidermal growth factor receptor)
- KRAS (KRas proto-oncogene, GTPase)

Score below 0.1, mostly text-mined (40):
- BRAF (B-Raf proto-oncogene, serine/threonine kinase)
- CEACAM5 (CEA cell adhesion molecule 5)
- EGF (epidermal growth factor)
- GSTP1 (glutathione S-transferase pi 1)
- RAF1 (Raf-1 proto-oncogene, serine/threonine kinase)
- ZHX2 (zinc fingers and homeoboxes 2)
- AKT2 (AKT serine/threonine kinase 2)
- ANGPT2 (angiopoietin 2)
- VPS51 (VPS51 subunit of GARP complex)
- CTNNB1 (catenin beta 1)
- ERCC1 (ERCC excision repair 1, endonuclease non-catalytic subunit)
- ERCC2 (ERCC excision repair 2, TFIIH core complex helicase subunit)
- HSPA5 (heat shock protein family A (Hsp70) member 5)
- LIG4 (DNA ligase 4)
- SMAD4 (SMAD family member 4)
- NRAS (NRAS proto-oncogene, GTPase)
- PDCD1 (programmed cell death 1)
- PIK3CA (phosphatidylinositol-4,5-bisphosphate 3-kinase catalytic subunit alpha)
- PIK3CB (phosphatidylinositol-4,5-bisphosphate 3-kinase catalytic subunit beta)
- PIK3CD (phosphatidylinositol-4,5-bisphosphate 3-kinase catalytic subunit delta)
- PIK3CG (phosphatidylinositol-4,5-bisphosphate 3-kinase catalytic subunit gamma)
- RPL17 (ribosomal protein L17)
- SELE (selectin E)
- SNCA (synuclein alpha)
- STRN (striatin)
- THAS (thoracoabdominal syndrome)
- TP53 (tumor protein p53)
- TYMS (thymidylate synthetase)
- XRCC1 (X-ray repair cross complementing 1)
- BECN1 (beclin 1)
- SOCS3 (suppressor of cytokine signaling 3)
- SPATA2 (spermatogenesis associated 2)
- TRAP1 (TNF receptor associated protein 1)
- SATB2 (SATB homeobox 2)
- CD274 (CD274 molecule)
- TPCN1 (two pore segment channel 1)
- KRT20 (keratin 20)
- UGT1A1 (UDP glucuronosyltransferase family 1 member A1)
- ANO1 (anoctamin 1)
- RPL17-C18orf32 (RPL17-C18orf32 readthrough)
